HOXB2 (homeobox B2)
Homo sapiens, ChEA3 tissue library, adipose

Content: genes co-expressed with the factor in samples of this tissue

Co-expressed genes (300):
CHMP6, TMEM256-PLSCR3, EMC9, NME2, RAB1B, ZBTB45, PPP1R35, ARL6IP4, PRPF31, CCNQ, DGUOK, CCDC86, STUB1, FAM110A, RNF126, BCL7C, ILK, KCNE5, JMJD8, PFN1, GRTP1, KCTD11, HOXC9, ARHGDIA, RNF26,
NUDT22, MRPL36, KLC2, MYG1, CTDNEP1, SHISA5, UBE2I, IFITM3, ASMTL, AC241585.1, UBE2L3, DRAP1, MTX1, TMA7, H1-10, SIX5, HNRNPCP1, SLX1A, NRN1L, FAM50B, ZNF205, RALY, AC245100.1, NCK2, ALKBH6,
ZFAND2A, TAF10, RAB40B, LZTS2, C10orf143, SNRPC, RP1-302G2.5, HGS, PCBP4, OGFOD2, MTLN, RP11-108M9.5, MAZ, MED27, RECQL4, PPP1R16A, YPEL3, MBLAC1, DEXI, TTC36, NUTF2, FBXL19, PRR34, CDK2AP1, ATG101,
MTA1, CFAP410, EEF1D, EOLA2, ATP5IF1, ACD, ATP6V0E2, EIF6, POLD4, TMEM11, LARP6, RPS21, RP11-834C11.7, MRPS2, B4GALT2, ZNF593, E2F4, FRS3, RP3-461F17.3, TRIR, PA2G4, TMEM256, PDAP1, U47924.6, ZNF174,
IMP3, C16orf86, CBR3, HOMER3, OR7E38P, NBDY, ADIRF, AP000347.4, HSPB2-C11orf52, EMD, RPLP1, SART1, SLX1B, HOXC5, GPS2, GRAMD1A, ZNF598, GFER, MMP24OS, SPNS1, RFNG, RP11-81A22.5, SMIM26, INKA1, SUV39H1,
METTL1, LINC02881, RBFA, IRX2-DT, GPR146, RP13-512J5.1, MRPL12, FIGNL2, UCHL3, PSMD7, NOL12, CARHSP1, C11orf68, C6orf47, TRAF2, GIPC1, TMEM102, TEN1, NINJ2, LSM1, FADD, HOXC4, KIAA1191, TSTD3P, SRSF9,
TMUB1, ARMC5, MXRA8, TEX14BP, PSMB3, CERS2, BANF1, POLR1H, NOB1, ZFPL1, MMP17, CDK2AP2, SUMO3, NDUFC1, CCDC183, PCBP1, PPP1R9B, PFDN2, FAM86HP, MDP1, HOXA10, PTRH1, ZNF358, NUDC, SF3B4,
PDCD5, PUDP, CDC42EP1, PLPP7, CCDC137, PINK1, TBCB, HOXB7, LIAT1, NAA60, CENPBD1P, RBM42, GPAA1P1, MAF1, GABARAP, EOLA1, PPP2R5B, METTL26, TUBB4B, POLDIP2, PGAM2, HLA-J, NUPR2, TADA3, MYPOP,
ATP6V1F, SRA1, SYDE1, HSPB1, MRGBP, RPL8, CDK2, FTH1P8, ZNF768, DOHH, POLR2L, RAB43, TEPSIN, FKBP4, RAMACL, CCDC124, TRIL, C1orf35, WDR5, RNF185, PAXX, HOXA11, MYL6B, TSR3, RPL13AP7,
CDC37, TEN1-CDK3, SLC25A1P5, KDM8, HOXA7, ZNF316, WDR24, SIRT6, SEC61B, TCP10L, CIAO2B, RP11-274B21.12, NHP2, CHCHD5, SLC2A4RG, HOXC6, HOXA9, RPS10, RP11-104G3.2, CENPV, LRRC75A, SNAPC1, ORAI1, RTL8A, TMEM139,
LIME1, ACOT6, COX20, DYNLRB1, GPAA1, RP11-456N14.6, TGFBR3L, SSBP4, SURF6, RPS15, KCTD13, HOXB5, NT5C, NELFE, AC131097.4, NME4, LINC03124, SSNA1, PPDPF, RPS6KB2, RFLNA, RIPOR1, CKS1B, MRPL9, OVCA2,
ZNF296, ZBED1, RP11-309L24.4, TRMT1, NTF3, C1QTNF9B, HOXC10, TRMT61A, TMEM265, USP10, RPL37A, SF3A2, PSMF1, VPS51, AC093724.2, RPL23AP2, PRR13, DPP7, SNUPN, BAG3, RP11-301M17.1, EDF1, AKT1S1, ERF, ZNRF2P2
